# histone methyltransferase binding

Organism: Rattus norvegicus
Source: Gene Ontology annotations
Aspect: molecular function
Evidence codes: IBA biological aspect of ancestor; IEA electronic annotation; IPI physical interaction; ISO sequence orthology

Binding to a histone methyltransferase enzyme.

Genes annotated directly (2):
- Gata3 (GATA binding protein 3): enables, IPI with Kmt2a PMID:34694864
- Prdm12 (PR/SET domain 12): enables, IBA; IEA; ISO

Genes annotated directly: enables, ISO (10):
- Cbx1 (chromobox 1)
- Cbx3 (chromobox 3)
- Ctnnb1 (catenin beta 1)
- Hsp90ab1 (heat shock protein 90 alpha family class B member 1)
- Lcorl (ligand dependent nuclear receptor corepressor-like)
- Ncoa6 (nuclear receptor coactivator 6)
- Per2 (period circadian regulator 2)
- Phf1 (PHD finger protein 1)
- Resf1 (retroelement silencing factor 1)
- Zfp335 (zinc finger protein 335)

Genes annotated directly: enables, IEA; ISO (7):
Lcor, Nop56, Paxbp1, Prdm1, Prdm14, Prdm4, Wiz

Identifier: GO:1990226
Parent terms: is a enzyme binding
